# AURKA (aurora kinase A)

Organism: Homo sapiens
Source: KEA3, PIPs library
Content: binding partners predicted by PIPs

Interacting proteins (17):
ACVR1B, ALYREF, BARD1, BAZ1B, CCNB1, CCNB2, CDK2, DKC1, H3-3A, H3C1, HDAC1, KPNB1, RAD23A, RAD23B, TGFBR1, UBA1, WRN
